Set: Serotonin receptor 2 and ELK SRF GATA4 signaling
Species: Homo sapiens
Database: Harmonizome dataset WikiPathways Pathways 2024
Link: https://www.wikipathways.org/pathways/WP732.html
Set type: pathway
Association: protein-pathway associations from curated pathways
Measurement: association by literature curation

Genes (20):
MAP2K2, HTR2A, ITPR1, HRAS, ELK1, RASGRF1, MAPK3, NRAS, SRF, MAPKAPK2, RASGRP1, KRAS, ELK4, HTR2B, GATA4, GNAQ, RAF1, MAPK1, MAP2K1, HTR2C
